# caner

Organism: Homo sapiens
Source: Harmonizome dataset GeneRIF Biological Term Annotations
Set type: biological term
Association: gene-biological term associations from literature-supported statements describing functions of genes
Measurement: association by literature curation

Genes (9):
ADAM23, BCL2L2, F12, GSTP1, KL, RPS6KA6, SHMT1, TNFRSF10B, TP53
